# CIC (capicua transcriptional repressor)

Organism: Homo sapiens
Source: ChEA3 tissue library, brain
Content: genes co-expressed with the factor in samples of this tissue

Co-expressed genes (300):
ATN1, SBF1, DAB2IP, MAPK8IP3, PRRC2A, ACAP3, MTSS2, PKD1, KLC2, NRXN2, NISCH, GDI1, GRK2, SCAF1, MINK1, SREBF2, PIP5K1C, PKD1P1, ANAPC2, MTCL2, NLGN2, CLIP2, CLSTN3, FKBP8, CEP170B,
PPP2R5B, TLE5, KIF1A, GNB1, TMEM151B, LMTK3, BRSK1, ADGRL1, LENG8, AJM1, NYAP1, EEF1A2, TNXB, FAM131B, ATP1A3, ARHGAP23, SNRNP70, APC2, ZC3H7B, RUSC2, PDZD4, GGT7, CACNG7, MEGF8, CADM4,
EVI5L, MCF2L, PRR12, DLG4, CLSTN1, DNAJB2, TAOK2, SKI, KIFC2, RP11-958N24.1, NFIX, PRRT2, SLC22A17, KCNC3, BTBD2, GRINA, CTIF, IQSEC3, MLLT6, IRF2BP1, ABCA3, TNPO2, SCRT1, SPTBN2, RUSF1,
INTS1, SLC8A2, TMEM259, SAMD14, PPP1R9B, L1CAM, MAP3K10, TOM1L2, GNAS, CNTNAP1, LRRC4B, SPOCK2, GRIK5, MAPK8IP1, PPFIA3, SHANK1, RP5-1187M17.10, CRTC1, GRIN2C, SUN2, HID1, TLE2, PITPNM1, APBB1, TMEM63C,
CAMTA2, AP2A1, KNDC1, ATP1A1, CLIP3, TUBB4A, TNK2, MAST1, MAPK8IP2, TTBK1, HDAC5, GSK3A, PRR36, SRCIN1, GIT1, SCAMP5, TESK1, NUMA1, ABTB1, HCN2, FASN, MAP4, PSAP, APLP1, DUSP8,
POLR2A, AGAP3, NCOR2, TMEM132A, ADAM11, USF2, JPH4, AC255361.1, GNAO1, ADGRB2, SLC9A3, PPFIA4, MGRN1, MEF2D, RP11-5A19.5, GPR162, ABCA2, THRA, ARHGEF17, PNPLA6, ADD1, MAPRE3, STX1B, PPP1R12C, NEURL4,
PLEKHG5, USP20, ENO2, SYNGR1, DNAJC5, SEPTIN5, PLEKHM2, LRP1, ABLIM3, CAMKK2, WBP2, ZBTB4, SPEG, IGSF8, CELSR3, GABRD, ARHGEF2, TRIM3, ZMIZ2, ATP2A2, CBX7, NDRG4, PLCH2, ARHGEF25, ARHGAP33,
KCNC1, GABBR1, MPRIP, STXBP1, PDIA2, IDUA, IQSEC1, RPS6KA4, TPCN1, AC138969.4, SLC12A5, CDH22, SGSM2, RHOB, MADD, ATP13A2, DNM1, BEGAIN, NXPH3, RAI1, NPTX1, TBC1D9B, TMCC2, CELF3, IGLON5,
PRKACA, GRM4, DCTN1, CLPTM1, IQSEC2, TMEM59L, GOLGA7B, SIN3B, ASPNAT, KCNQ2, MGAT3, WNK2, SV2A, CHGB, DIRAS1, RGS11, SEMA3G, CPLX2, RALGDS, FBXO41, MAPT, SLC22A31, CADM3, CHRD, TMEM240,
PHYHIP, SPOCK1, KCTD2, STMN3, HDAC10, SH3GLB2, JPH3, SFXN3, PACS1, DOC2B, PACS2, FAIM2, TSSK5P, MAN2A2, DVL1, SEPTIN3, UNC5A, LMTK1, SEZ6L2, SCN1B, CAMSAP3, TSPAN9, ATXN2L, ZNF358, RP11-1212A22.1,
ATXN7L3, ZER1, HR, PTPA, PANX2, TUBGCP6, NPIPA1, MDGA1, KIF3C, MIB2, ABHD8, TLR9, HK1, NCDN, CASKIN1, MAPKBP1, PRKCSH, PALM, KCNJ9, B3GAT1, TPPP, UPF1, ATP6AP1, ATP6V1G2, PHLDB1,
PLD3, ZBTB47, PIP4K2B, ABLIM1, OBSCN, GPSM1, SLC6A17, RAB3A, SHISA8, DGKZ, NRBP2, BRSK2, BIN1, NR1D1, MAZ, ARFGAP1, PSD2, PLXNB1, PER1, MT-ND2, PSD, ATP1B2, INPP5J, TEF, AP2B1
